Bacillus thuringiensis toxin hypersensitive
Caenorhabditis elegans, WormBase phenotype annotations

Animals respond to Bacillus thuringiensis toxins (Bt toxins) at a lower concentration or a shorter exposure compared to control animals.

Identifier: WBPhenotype:0002057
Parent terms: is a drug hypersensitive

Genes whose perturbation gives this phenotype (112):
- acs-1 (Medium-chain acyl-CoA ligase ACSF2, mitochondrial): (RNAi) WBPaper00038231
- acs-20 (long-chain-fatty-acid--CoA ligase): (RNAi) WBPaper00038231
- alg-5 (Protein argonaute-2): (RNAi) WBPaper00038231
- algn-13 (UDP-N-acetylglucosamine transferase subunit ALG13): (RNAi) WBPaper00038231
- algn-14 (UDP-N-acetylglucosamine transferase subunit ALG14): (RNAi) WBPaper00038231
- arx-3 (Actin-related protein 2/3 complex subunit): (RNAi) WBPaper00038231
- arx-5 (putative actin-related protein 2/3 complex subunit 3): (RNAi) WBPaper00038231
- arx-7 (Actin-related protein 2/3 complex subunit 5): (RNAi) WBPaper00038231
- bath-44 (BTB domain-containing protein): (RNAi) WBPaper00038231
- C16D2.1 (Skp1-related protein): (RNAi) WBPaper00038231
- cab-1 (Protein cab-1): (RNAi) WBPaper00038231
- cap-1 (F-actin-capping protein subunit alpha): (RNAi) WBPaper00038231
- ccr-4 (poly(A)-specific ribonuclease): (RNAi) WBPaper00038231
- cdk-8 (Cyclin-dependent kinase 8): (RNAi) WBPaper00038231
- cgp-1 (GTP-binding protein cgp-1;GTP_EFTU_D3 domain-containing protein): (RNAi) WBPaper00038231
- cgt-3 (Ceramide glucosyltransferase 3): (RNAi) WBPaper00038231
- cogc-1 (Conserved oligomeric Golgi complex subunit 1): (RNAi) WBPaper00038231
- col-150 (Nematode cuticle collagen N-terminal domain-containing protein): (RNAi) WBPaper00038231
- cytb-5.1 (Cytochrome b5): (RNAi) WBPaper00038231
- dpm-3 (putative dolichol-phosphate mannosyltransferase subunit 3): (RNAi) WBPaper00038231
- dve-1 (Homeobox protein dve-1): (RNAi) WBPaper00038231
- egl-8 (1-phosphatidylinositol 4,5-bisphosphate phosphodiesterase;1-phosphatidylinositol 4,5-bisphosphate phosphodiesterase beta egl-8;Phosphoinositide phospholipase C): (RNAi) WBPaper00038231
- epg-4 (Ectopic P granules protein 4): (RNAi) WBPaper00038231
- exoc-8 (Exocyst component Exo84 C-terminal domain-containing protein;PH domain-containing protein): (RNAi) WBPaper00038231
- fos-1 (Transcription factor fos-1): (RNAi) WBPaper00038231
- gck-3 (Germinal center kinase 3): (RNAi) WBPaper00038231
- ger-1 (GDP-L-fucose synthase): (RNAi) WBPaper00038231
- gpaa-1 (Chitin synthase;GPI transamidase component GAA1;GlycosylPhosphatidylinositol Anchor Attachment 1 homolog): (RNAi) WBPaper00038231
- herc-1 (HECT domain-containing protein;HECT-type E3 ubiquitin transferase): (RNAi) WBPaper00038231
- hipr-1 (Huntington interacting protein related 1): (RNAi) WBPaper00038231
- hpo-10 (SAC3/GANP/THP3 conserved domain-containing protein;SAC3_GANP domain-containing protein): (RNAi) WBPaper00038231
- hpo-11 (Protein kinase domain-containing protein): (RNAi) WBPaper00038231
- hpo-12 (Mitochondrial thiamine pyrophosphate carrier): (RNAi) WBPaper00038231
- hpo-13 (Non-lysosomal glucosylceramidase): (RNAi) WBPaper00038231
- hpo-15 (Amine oxidase domain-containing protein): (RNAi) WBPaper00038231
- hpo-18 (ATP synthase subunit epsilon, mitochondrial): (RNAi) WBPaper00038231
- hpo-19 (NADH-cytochrome b5 reductase): (RNAi) WBPaper00038231
- hpo-2 (PAN-3 domain-containing protein): (RNAi) WBPaper00038231
- hpo-25 (DUF281 domain-containing protein): (RNAi) WBPaper00038231
- hpo-26 (CC domain-containing protein): (RNAi) WBPaper00038231
- hpo-27 (Maestro heat-like repeat-containing protein family member 1 homolog): (RNAi) WBPaper00038231
- hpo-28 (Major sperm protein): (RNAi) WBPaper00038231
- hpo-29 (N-alpha-acetyltransferase 16, NatA auxiliary subunit): (RNAi) WBPaper00038231
- hpo-30 (Clc-like protein): (RNAi) WBPaper00038231
- hpo-31 (CCA tRNA nucleotidyltransferase 1, mitochondrial): (RNAi) WBPaper00038231
- hpo-32 (Remorin_C domain-containing protein): (RNAi) WBPaper00038231
- hpo-33 (uncharacterized protein): (RNAi) WBPaper00038231
- hpo-34 (Protein kinase domain-containing protein;ZM domain-containing protein): (RNAi) WBPaper00038231
- hpo-35 (PB1 domain-containing protein): (RNAi) WBPaper00038231
- hpo-36 (Fibronectin type-III domain-containing protein): (RNAi) WBPaper00038231
- hpo-38 (DUF19 domain-containing protein): (RNAi) WBPaper00038231
- hpo-39 (uncharacterized protein): (RNAi) WBPaper00038231
- hpo-40 (Hypersensitive to pore-forming toxin protein 40): (RNAi) WBPaper00038231
- hpo-6 (CUB_2 domain-containing protein): (RNAi) WBPaper00038231
- hpo-7 (TYR_PHOSPHATASE_2 domain-containing protein): (RNAi) WBPaper00038231
- hpo-8 (Very-long-chain (3R)-3-hydroxyacyl-CoA dehydratase hpo-8): (RNAi) WBPaper00038231
- hpo-9 (BTB/POZ domain-containing protein 9): (RNAi) WBPaper00038231
- ifo-1 (Intermediate Filament Organize): (RNAi) WBPaper00038231
- ins-19 (INSulin related): (RNAi) WBPaper00038231
- ins-31 (INSulin related): (RNAi) WBPaper00038231
- jun-1 (BZIP domain-containing protein;Transcription factor jun-1): (RNAi) WBPaper00038231
- kgb-1 (GLH-binding kinase 1): (RNAi) WBPaper00038231
- kin-18 (Serine/threonine-protein kinase SULU): (RNAi) WBPaper00038231
- kqt-3 (Potassium voltage-gated channel subfamily KQT member 1): (RNAi) WBPaper00038231
- lap-1 (Leucine aminopeptidase 1): (RNAi) WBPaper00038231
- let-60 (Ras protein let-60): (RNAi) WBPaper00038231
- lgc-54 (Ligand-Gated ion Channel): (RNAi) WBPaper00038231
- mab-31 (Male abnormal protein mab-31): (RNAi) WBPaper00038231
- mca-1 (Plasma membrane calcium-transporting ATPase mca-1): (RNAi) WBPaper00038231
- mdh-1 (Malate dehydrogenase, cytoplasmic): (RNAi) WBPaper00038231
- mek-1 (Dual specificity mitogen-activated protein kinase kinase mek-1): (RNAi) WBPaper00038231
- mys-1 (Histone acetyltransferase Tip60 homolog): (RNAi) WBPaper00038231
- nck-1 (NCK (Non-Catalytic region of tyrosine Kinase) adaptor protein family): (RNAi) WBPaper00038231
- nhr-127 (Nuclear hormone receptor family member nhr-127): (RNAi) WBPaper00038231
- npl-4.1 (Nuclear protein localization protein 4 homolog 1): (RNAi) WBPaper00038231
- npl-4.2 (Nuclear protein localization protein 4 homolog 2): (RNAi) WBPaper00038231
- nsy-1 (Mitogen-activated protein kinase kinase kinase nsy-1;mitogen-activated protein kinase kinase kinase): (RNAi) WBPaper00038231
- ntl-4 (CCR4-NOT transcription complex subunit 4): (RNAi) WBPaper00038231
- oac-29 (Acyl_transf_3 domain-containing protein): (RNAi) WBPaper00038231
- obr-1 (Oxysterol-binding protein): (RNAi) WBPaper00038231
- osr-1 (TPR_REGION domain-containing protein): (RNAi) WBPaper00038231
- phkg-1 (Protein kinase domain-containing protein;phosphorylase kinase): (RNAi) WBPaper00038231
- pigk-1 (Putative GPI-anchor transamidase): (RNAi) WBPaper00038231
- pigs-1 (GPI transamidase component PIG-S): (RNAi) WBPaper00038231
- pigw-1 (Phosphatidylinositol-glycan biosynthesis class W protein): (RNAi) WBPaper00038231
- pnk-1 (Pantothenate kinase;pantothenate kinase): (RNAi) WBPaper00038231
- ppfr-1 (Serine/threonine-protein phosphatase 4 regulatory subunit 1): (allele) WBPaper00061619
- prx-19 (Putative peroxisomal biogenesis factor 19): (RNAi) WBPaper00038231
- prx-2 (RING-type E3 ubiquitin transferase (cysteine targeting)): (RNAi) WBPaper00038231
- prx-6 (Peroxisomal ATPase PEX1): (RNAi) WBPaper00038231
- scav-4 (SCAVenger receptor (CD36 family) related): (RNAi) WBPaper00038231
- sec-8 (Exocyst complex component 4): (RNAi) WBPaper00038231
- shw-3 (BTB domain-containing protein): (RNAi) WBPaper00038231
- spcs-2 (Signal peptidase complex subunit 2): (RNAi) WBPaper00038231
- sphk-1 (Sphingosine kinase 1): (RNAi) WBPaper00038231
- srg-45 (Serpentine receptor class gamma): (RNAi) WBPaper00038231
- srg-59 (Serpentine receptor class gamma): (RNAi) WBPaper00038231
- srw-100 (G-protein coupled receptors family 1 profile domain-containing protein): (RNAi) WBPaper00038231
- srw-43 (G-protein coupled receptors family 1 profile domain-containing protein): (RNAi) WBPaper00038231
- srw-71 (G-protein coupled receptors family 1 profile domain-containing protein): (RNAi) WBPaper00038231
- syx-17 (t-SNARE coiled-coil homology domain-containing protein): (RNAi) WBPaper00038231
- T10C6.7 (F-box domain-containing protein): (RNAi) WBPaper00038231
- tat-4 (Phospholipid-transporting ATPase): (RNAi) WBPaper00038231
- tir-1 (ADP-ribosyl cyclase/cyclic ADP-ribose hydrolase;NAD(+) hydrolase tir-1;Sterile alpha and TIR motif-containing protein 1): (RNAi) WBPaper00038231
- ttm-5 (Putative sphingolipid delta(4)-desaturase/C4-monooxygenase): (RNAi) WBPaper00038231
- unc-43 (Calcium/calmodulin-dependent protein kinase II association-domain domain-containing protein;Calcium/calmodulin-dependent protein kinase type II): (RNAi) WBPaper00038231
- unc-50 (Protein unc-50): (RNAi) WBPaper00038231
- vps-20 (Charged multivesicular body protein 6): (RNAi) WBPaper00038231
- wdr-20 (WD repeat-containing protein 20 homolog;WD_REPEATS_REGION domain-containing protein): (RNAi) WBPaper00038231
- wip-1 (WH2 domain-containing protein): (RNAi) WBPaper00038231
- Y41D4B.15 (CUB_2 domain-containing protein): (RNAi) WBPaper00038231
- ZK809.8 (Cardiac phospholamban): (RNAi) WBPaper00038231
